Pathway: Retinoic acid-inducible gene (RIG) I-like receptor signaling pathway
Species: Homo sapiens
Database: Rat Genome Database Pathway Ontology annotations
Description: This family of pattern recognition receptors are cytoplasmic proteins that recognize exogenous cytoplasmic DNA. The signaling cascades they set in motion lead to the expression of inflammatory mediators.
Identifier: PW:0000816
Parent terms: is a pattern recognition receptor mediated signaling pathway
Evidence codes: IEA electronic annotation

Genes annotated directly: IEA from KEGG (71):
ATG12, ATG5, AZI2, CASP10, CASP8, CHUK, CXCL10, CXCL8, CYLD, DDX3X, DDX3Y, DHX58, FADD, IFIH1, IFNA1, IFNA10, IFNA13, IFNA14, IFNA16, IFNA17, IFNA2, IFNA21, IFNA4, IFNA5, IFNA6,
IFNA7, IFNA8, IFNB1, IFNE, IFNK, IFNW1, IKBKB, IKBKE, IKBKG, IL12A, IL12B, IRF3, IRF7, ISG15, MAP3K1, MAP3K7, MAPK10, MAPK11, MAPK12, MAPK13, MAPK14, MAPK8, MAPK9, MAVS, NFKB1,
NFKBIA, NFKBIB, NLRX1, OTUD5, PIN1, RELA, RIGI, RIPK1, RNF125, SIKE1, STING1, TANK, TBK1, TBKBP1, TKFC, TNF, TRADD, TRAF2, TRAF3, TRAF6, TRIM25
